# RAG1 (recombination activating 1)

Organism: Homo sapiens
Source: ChEA3 tissue library, osteoblast
Content: genes co-expressed with the factor in samples of this tissue

Co-expressed genes (300):
RAB9B, IGSF3, SLC25A23, ZC4H2, CSRP2, TGIF2, RANBP6, CTPS2, SMARCA1, KRT80, KCNMB4, DBNDD1, PODXL2, PIK3C2B, IGF2BP1, ZNF853, WNT3, MORF4L1, NIPAL1, KCNJ12, PRDM12, NCF2, CALM2, GCSAM, ZCCHC18,
DYNC1I2, ZNF77, FLI1, SPTBN2, RBM24, NEU3, SLC16A14, ATRNL1, EXOC6, FAM199X, C3orf52, PRKCZ, MGAT3, GDPD1, MED12L, DKK2, EDN1, HFM1, EIF4ENIF1, MTF2, CLCNKB, CCDC85C, PRUNE1, ATXN10, SEMA3D,
WDCP, AC084219.2, RHOJ, MTNAP1, DCAF7, TOMM40L, CACNG4, COIL, ZBTB46, KSR1, CAP2, PABPC4L, ABCG4, SBSPON, SLC35G1, TEX15, SCAND3, CIAPIN1, DDX52, CORO2A, SH3BGRL2, CAND2, GRIP1, SCO1, BLMH,
TUBA1A, KRTAP5-2, ST6GAL1, DIAPH3, SLC9C1, JAM2, PHACTR4, TDRKH, LIMK2, ASPN, ARF3, VAPB, SH3TC2, MARCHF9, SPCS2, RGS5, PALD1, SLC6A1, VOPP1, ADGRB1, KLF14, SCD5, DMTN, FAXC, CDC23,
PPP2R2A, LMAN2L, TUBB2B, SEMA5B, ANKRD46, LSM11, ACOT9, RAB11A, ZBTB18, AJUBA, CFAP57, PLCXD2, SALL2, AIFM1, USP14, SERTM1, PFN2, RP11-80H18.3, NRARP, MAGT1, CBX1, INPP5J, PRSS35, ACTR1A, PHF6,
TAF11, HDAC2, TBC1D22B, AC009237.17, AC009238.7, ZNF821, XKR6, PPM1E, MYL6, RAP1GDS1, AP1M2, PACSIN3, UBA3, PLCB2, GYG2, CCDC190, PURG, CNN1, SLC25A17, HMGN4, RBM20, GPR27, G3BP2, DDX47, CGN,
RBP1, ZNF488, LONRF2, GDF7, SPINT2, PRPS1, AC007325.2, ZNF749, LSG1, ZNF48, BCHE, PPHLN1, HNRNPK, ATG4A, OCRL, LPAR5, RP11-501C14.7, SENP2, SLC29A2, SNX11, HMCES, MAPRE1, HTR1D, CNTN1, DDR1,
CPE, ULK4P3, CEP85, PGAP4, SPRTN, TAF7, NACAD, GPRASP2, ZC3HC1, LRRC4C, RANBP17, MAL2, TRIM6, ABC7-42404400C24.1, GPRC5C, LAMA5, SPATS2, PPP1R9A, MYRF, PKNOX2, ADAMTS12, SRPK1, IL20RA, PRMT9, SLC25A20,
EML5, AC104057.1, NKRF, PPP6C, DCTN5, CAMK2G, ATP8A2, CHRNA6, H2BW2, AC006116.14, GTF2E1, ATG4D, GPRASP3, CDK6, WNK2, ERLEC1P1, GOLGA8H, MARCHF5, RP11-392E22.9, ABCD3, HCCS, KCTD8, CH507-42P11.1, PDLIM3, ILRUN,
SLC9A2, FASTKD5, RP11-201K10.3, PEX11B, TTF2, ZFPM2, JPH3, RBBP7, DBN1, STRADA, EGF, FAM107B, MYL12A, TRMT61B, STX12, AC009237.16, GNAI2, ACSBG2, AL034550.1, CCDC3, F12, ARHGAP29, DGCR6, STOX2, TMEM217,
ZNF280B, AC009238.8, PIANP, MPP7, DUSP8, SEPTIN2, KIF1A, GBP1, NTF3, ACTG2, AASDHPPT, POLR1B, RP11-392E22.5, VIPR1, CDK15, GTF3C2, MATN3, GRIK2, SLC38A1, CMTM3, CASZ1, CLVS2, FMC1-LUC7L2, C1orf226, CNOT6,
LRRC20, DUSP26, LY6G5C, SOX15, EI24, MEX3A, LGI1, DCAF12, BTN2A2, SLC67A2, NBPF5P, CD101, TRIM5, SEPTIN3, C6orf132, ZNF346, ABCE1, DYNC1LI1, TDG, ARMH3, KRT18, SYNPO2L, PADI1, FAHD2CP, PDCD1LG2
